# centrosome cycle

Organism: Danio rerio
Source: FishEnrichr library Phenotype GeneRIF
Set type: genes linked to the term through PubMed papers that mention both

Genes (12):
- 192346
- aurka (aurora kinase A)
- bbs4 (Bardet-Biedl syndrome 4)
- cdc14aa (cell division cycle 14Aa)
- cdc14b (cell division cycle 14B)
- cep131 (centrosomal protein 131)
- cep290 (centrosomal protein 290)
- cep72 (centrosomal protein 72)
- fignl1 (fidgetin like 1)
- plk4 (polo-like kinase 4 (Drosophila))
- poc1b (POC1 centriolar protein B)
- tp53 (tumor protein p53)
